Phenotype: pronucleus formation failure early emb
Species: Caenorhabditis elegans
Database: WormBase phenotype annotations
Description: Either the maternal or paternal pronucleus is absent.
Identifier: WBPhenotype:0001163
Parent terms: is a pronuclear number defective early emb

Genes whose perturbation gives this phenotype (9):
- klp-16 (Kinesin motor domain-containing protein): (RNAi) WBPaper00004811
- npp-9 (Nuclear Pore complex Protein): (RNAi) WBPaper00005599
- emb-27 (Cell division cycle protein 16 homolog): (allele) WB:WBVar00145381
- such-1 (Suppressor of spindle checkpoint defect 1): (allele) WBPaper00037650
- sds-22 (Protein phosphatase 1 regulatory subunit SDS22 homolog): (RNAi) WBPaper00005599
- vrk-1 (Serine/threonine-protein kinase VRK1): (RNAi) WBPaper00005599
- klp-18 (Kinesin motor domain-containing protein): (RNAi) WBPaper00005599
- cin-4 (DNA topoisomerase-like protein cin-4): (RNAi) WBPaper00005599
- top-2 (DNA topoisomerase 2 top-2): (RNAi) WBPaper00005599
